# ZNF850 (zinc finger protein 850)

Organism: Homo sapiens
Source: ChEA3 tissue library, cervix
Content: genes co-expressed with the factor in samples of this tissue

Co-expressed genes (300):
ZNF382 DISP2 FRMPD1 C3orf62 WDR31 RP11-307A17.2 NCMAP ZNF844 CTD-2245F17.3 RP11-270M14.1 ZNF490 USP8 NANOG CCDC81 DRAXIN KIF6 CYP20A1 NT5DC3 ZKSCAN3 RASGRP3 ZNF283 DAPK2 MCF2L2 RNFT2 ZNF347
CD33 NMNAT1 B3GALT5 MANSC1 SAG FBXO48 ZFP14 CYB5A PEAK3 RBM22P2 NOS1 ZNF665 RP11-44M6.3 RRN3P1 EFCAB11 TSPAN10 RPL9P32 ELAPOR1 PGM5P2 ZNF506 RP11-693N9.2 PAG1 GPR82 VMAC RPL21P23
IZUMO2 ZNF568 MORN3 SLC13A5 ZNF660 C3orf70 KLHL6 HLA-DQA1 RP11-15G8.1 FLT3LG RP11-244J10.1 PODNL1 CCR4 ANGPT2 B3GAT2 RP11-169K16.8 GSDMA AC010886.2 UPK1B TPH1 CYP4F8 TTYH1 TRMT9B SLC30A4 SCYL3
RP11-345K20.2 ARHGEF26 RPS6KA5 PTPRE SPIB RP11-566K19.12 CDKAL1 TNFRSF9 RPS6KA6 RP11-480N24.4 CORIN DNAL1 RRN3P3 RP11-383G10.3 APOBEC3D REXO1L1P CTD-2006C1.13 AC010287.1 CXCL5 HCAR1 CSF2RA AC013429.5 KCNJ3 STAP2 EYA1
CD226 FGD4 DNMT3A EFCAB12 ITK LRRC57 USHBP1 KLF2P4 INO80C ALDH2 KSR2 IL12RB1 VWA5B1 HEPACAM NDUFV3 DOCK4 RP11-38O23.4 NOL9 CAMK1 EIF3EP2 ABHD18 PCBD2 DDX25 SPACA7 ZNF90
USP4 ZNF26 SGK3 LYN CTC-479C5.12 CCNB3P1 MRPS36P1 MROH7 RNF157 GPALPP1 ZNF493 CD163 SLC35E3 KCNJ15 BCL2L15 ANKRD12 ZNF527 CTD-2521M24.4 SPINK9 MOBP KIN SWSAP1 AIPL1 HCK TLR2
KIR3DX1 MYO9A ACKR2 LCMT2 ADAM28 CFAP68 SERPINA10 LSM5 LRRC69 FLT1 RPL21P135 BMPR1B GRM3 RPL21P107 TMBIM4 RSKR CABYR TTC7B CYP3A5 BTBD9 ZNF793 SPP1 FRRS1L VRK3 HIF3A
EYA3 PCDHB11 AC005480.1 AC073065.3 AP1M1 DACT3 SIGLEC10 RPL21P7 CRIPT TBXAS1 AC009413.2 ITGAX ZNF280B ZNF557 SCAPER QTMAN CATSPERG RP11-1348G14.1 MARCO SNX22 FAAP24 MRPS17P1 TRAPPC2B RP11-809N15.3 SPATA6L
SLC24A4 RP1-140K8.2 CEP43 FCER1G RPSAP48 RP11-354K4.1 ENTPD1 CATIP BTK RSRC1 CD36 HAP1 HS3ST3B1 SLC11A1 AC006386.1 AC012005.1 AC069542.1 SCRG1 TMEM68 RP11-217O12.1 CDC20B GIMAP1 CD52 LLPH FAM193A
OSBPL6 AC012454.4 ZEB2 LMNTD1 ITIH5 LILRB4 RP11-745O10.4 MRLN TRIM38 MEIKIN P2RX4 LAPTM5 INGX PDE6B VPS26C NPFFR1 ESF1 CFAP92 EVI2A RPS3AP49 LCP1 CLEC5A AICDA RNF175 RCSD1
LILRA2 NSRP1 TMEM239 ARID3A CALCOCO2 BEND2 NACA4P MAFF HAMP CAPS SCAND2P CRYZL1 LAIR1 PCDH9 SLC31A2 ZNF430 TRIM13 PCDH11Y MAN1C1 RP4-612B15.2 SPN ZPR1 LY9 TATDN3 BCL2L14
CD47 ZNG1C SBSPON AC016739.2 CSMD1 FNBP1 DNAAF6 ACBD7 JMJD1C PXMP4 PIK3AP1 HOOK3 RPL7P41 TSPAN31 YWHAQP5 ZBTB3 ASB18 PDLIM3 SLC28A2 ZNF688 ZNF708 SLC16A10 NAAA RP11-428J1.2 CADM1
